gynecomastia
Danio rerio, Alliance of Genome Resources disease annotations

A disorder of sexual development that is characterized by enlargement or swelling of male breast tissue resulting from elevated male estrogen levels or imbalanced estrogen and testosterone levels.

Identifier: DOID:12698
Synonyms: Adolescent Gynecomastia; Male Breast Enlargement
Parent terms: is a disorder of sexual development; is a breast disease
Child terms with annotated genes: Wilson-Turner syndrome (2); aromatase excess syndrome (2); 17-beta hydroxysteroid dehydrogenase 3 deficiency (2)
Evidence codes: IEA electronic annotation

Associated genes (5):
- hsd17b12a (hydroxysteroid 17-beta dehydrogenase 12a): implicated via orthology, IEA based on IFA38 (Sce)
- hsd17b3 (hydroxysteroid 17-beta dehydrogenase 3): implicated via orthology, IEA based on IFA38 (Sce)
- hsd20b2 (hydroxysteroid (20-beta) dehydrogenase 2): implicated via orthology, IEA based on IFA38 (Sce)
- hsd17b12b (hydroxysteroid 17-beta dehydrogenase 12b): implicated via orthology, IEA based on IFA38 (Sce)
- hsdl1 (hydroxysteroid dehydrogenase like 1): implicated via orthology, IEA based on IFA38 (Sce)

Further genes annotated to more specific terms (5):
hdac8, las1l, cyp19a1b, hsd17b4, cyp19a1a
